Organism: Mus musculus
Source: miEAA, miRBase Seed family mature

microRNAs (8):
- mmu-miR-130a-3p
- mmu-miR-130b-3p
- mmu-miR-130c
- mmu-miR-301a-3p
- mmu-miR-301b-3p
- mmu-miR-6341
- mmu-miR-6389
- mmu-miR-721

microRNA set: AGUGCAA
